Organism: Pseudomonas aeruginosa PAO1
Source: Gene Ontology annotations
Aspect: biological process
Evidence codes: IBA biological aspect of ancestor; IDA direct assay; IEA electronic annotation

Genes annotated directly (5):
- PA4911: involved in, IBA
- braB: involved in, IDA PMID:1544899; IEA
- braE: involved in, IBA
- braC: involved in, IDA PMID:2509433
- braZ: involved in, IDA PMID:1900503; IEA

Genes annotated directly: involved in, IEA (4):
- braG (ABC transporter ATP-binding protein)
- PA4860 (ABC transporter permease)
- PA4862 (ABC transporter ATP-binding protein)
- PA4909 (ABC transporter ATP-binding protein)

Further genes annotated to more specific terms (7):
PA4757 braD PA4913 PA4912 PA2039 braF PA4910

GO term: branched-chain amino acid transport
The directed movement of branched-chain amino acids into, out of or within a cell, or between cells, by means of some agent such as a transporter or pore. Branched-chain amino acids are amino acids with a branched carbon skeleton without rings.
Identifier: GO:0015803
Synonyms: branched-chain aliphatic amino acid transport; branched-chain amino-acid anion transport
Parent terms: is a carboxylic acid transport; is a nitrogen compound transport
Child terms with annotated genes: isoleucine transport (8); L-leucine transport (7); valine transport (9)
